Organism: Mus musculus
Source: Gene Ontology annotations
Aspect: molecular function
Evidence codes: IEA electronic annotation; ISO sequence orthology; ISS sequence or structural similarity

Genes annotated directly (1):
- Noct (nocturnin): enables, ISS; IEA; ISO

GO term: NADPH phosphatase activity
Catalysis of the reaction: NADPH + H2O = NADH + hydrogenphosphate.
Identifier: GO:0102757
Parent terms: is a phosphatase activity
